# dolichol-phosphate-mannose synthase complex

Organism: Schizosaccharomyces pombe
Source: Gene Ontology annotations
Aspect: cellular component
Evidence codes: IBA biological aspect of ancestor; ISO sequence orthology

A protein complex that possesses dolichyl-phosphate beta-D-mannosyltransferase activity; contains a catalytic subunit, a regulatory subunit, and a third subunit that stabilizes the complex. In human and several other metazoa, the subunits are named DPM1, DPM2 and DPM3, respectively.

Genes annotated directly (3):
- dpm1 (dolichyl-phosphate beta-D-mannosyltransferase catalytic subunit Dpm1): part of, ISO
- dpm2 (dolichol-phosphate mannosyltransferase regulatory subunit Dpm2): part of, ISO; IBA
- dpm3 (dolichol-phosphate mannosyltransferase subunit 3): part of, IBA

Identifier: GO:0033185
Synonyms: dolichyl-phosphate beta-D-mannosyltransferase complex; DPM synthase complex
Parent terms: is a mannosyltransferase complex
